Factor: fru (fruitless)
Organism: Drosophila melanogaster
Source: GTRD 18.06
Method: at least one ChIP-seq meta-cluster of the factor in the promoter, -1000 to +100 bp from the transcription start site

Bound genes (865):
140up, ac, Ac13E, Acat1, Acbp1, Acsf2, Adar, Adgf-A2, Adh, Adhr, Adk2, Aef1, Afg3l2, AGO1, Alg3, Alh, Alp12, alphaCOP, Ama, amon, AMPdeam, Ank2, AnxB10, Apoltp, app,
apt, Aptx, aralar1, Argk1, Arl5, armi, asl, ASPP, asRNA:CR43957, asRNA:CR44065, asRNA:CR44431, asRNA:CR44866, asRNA:CR44982, asRNA:CR45714, asRNA:CR45827, asRNA:CR46145, asRNA:CR46264, Atet, Atf3, Atg4b, Atg6, Atpalpha, Atxn7, aus, B4,
barc, bark, bbg, bbx, Bcat, bcd, ben, beta4GalNAcTB, betaggt-I, bic, blot, blw, bowl, Brf, brwl, bt, Btk, bves, C3G, CAH3, CAP, capu, CBP, Cbs, Cdc16,
Cdc7, CG10077, CG10165, CG10286, CG10413, CG10492, CG10555, CG10602, CG10628, CG10660, CG10694, CG10936, CG11162, CG11170, CG11267, CG11275, CG11309, CG11357, CG11378, CG1142, CG11655, CG11710, CG11857, CG11898, CG11899,
CG11964, CG11970, CG1208, CG12116, CG12118, CG12268, CG1227, CG12316, CG12379, CG12643, CG12877, CG12935, CG13016, CG13018, CG13082, CG13085, CG13101, CG13323, CG13360, CG13390, CG13501, CG13531, CG13566, CG13671, CG13795,
CG13850, CG13887, CG13896, CG13901, CG13919, CG13921, CG14100, CG14247, CG14258, CG14434, CG14440, CG14441, CG14545, CG14762, CG14818, CG14965, CG14968, CG15019, CG15043, CG15172, CG15279, CG15343, CG15628, CG15646, CG15701,
CG15771, CG15784, CG15822, CG1602, CG1607, CG1632, CG1635, CG1662, CG17075, CG17104, CG17211, CG17294, CG17378, CG17574, CG17646, CG17726, CG1774, CG1785, CG1792, CG18480, CG1888, CG1907, CG2003, CG2004, CG2200,
CG2608, CG2816, CG2930, CG3009, CG30411, CG30440, CG3091, CG3104, CG31075, CG31176, CG31431, CG31460, CG3163, CG31778, CG31789, CG31807, CG31808, CG31997, CG32054, CG32100, CG32115, CG32137, CG32182, CG32243, CG3226,
CG32369, CG32512, CG32547, CG32573, CG32590, CG32687, CG3270, CG32767, CG3277, CG3301, CG33116, CG33169, CG33170, CG33465, CG3348, CG33695, CG34038, CG34056, CG34126, CG34136, CG34221, CG34309, CG3437, CG34417, CG3552,
CG3638, CG3699, CG3792, CG3919, CG42260, CG42268, CG42394, CG42495, CG42512, CG42524, CG42671, CG42694, CG42724, CG42747, CG42808, CG4297, CG43120, CG43293, CG4338, CG43658, CG43736, CG43783, CG43814, CG43844, CG43894,
CG43901, CG4408, CG44569, CG4467, CG44838, CG4497, CG45064, CG45065, CG45544, CG4586, CG46309, CG46314, CG4733, CG4743, CG4766, CG4789, CG4860, CG5098, CG5254, CG5273, CG5292, CG5555, CG5611, CG5757, CG5758,
CG5805, CG5886, CG5888, CG5910, CG6006, CG6178, CG6330, CG6403, CG6415, CG6707, CG6770, CG6927, CG7099, CG7149, CG7183, CG7231, CG7328, CG7330, CG7342, CG7362, CG7369, CG7379, CG7408, CG7601, CG7627,
CG7632, CG7694, CG7737, CG7988, CG8004, CG8034, CG8051, CG8079, CG8100, CG8142, CG8180, CG8188, CG8303, CG8419, CG8420, CG8490, CG8665, CG8841, CG8892, CG8952, CG9095, CG9119, CG9132, CG9147, CG9399,
CG9471, CG9522, CG9626, CG9663, CG9743, CG9782, CG9815, CG9903, CG9921, CG9948, CG9981, chas, chif, CHMP2B, chn, Chro, ci, CIA30, Ciao1, CkIalpha, cnc, Cnep1r2, cnn, Cnx99A, Coa8,
conu, conv, Coq7, Cox17, Cp190, Cpr, Cpr62Ba, Cpr72Eb, Cpsf100, CR15345, crc, CROT, cry, CycE, Cyp310a1, Cyp317a1, Cyp6a2, Cyp6u1, D19B, DCP2, DCTN4-p62, Dh31-R, DhpD, Dic1, didum,
disco, dlg1, DNaseII, dnc, dpa, Dpit47, Dpp10, dpr14, dpr20, Drip, drpr, ds, Dsp1, Dtwd2, Duox, dup, Dus2, Dus3, Dys, E(spl)m2-BFM, E(spl)m7-HLH, E(spl)mdelta-HLH, E(z), ebd2, egr,
eIF2Bbeta, eIF5B, elav, Elp6, Eno, Ent2, Epg5, Ets96B, Fam92, Fas2, Fatp2, FBgn0026370, FBgn0027341, FBgn0028336, FBgn0086030, FBgn0259822, FBgn0260441, FBgn0265180, FBgn0265191, FBgn0266441, FBgn0266452, Fbw5, Fbxl4, Fkbp14, fkh,
fliI, Flo2, Fmo-1, fng, for, form3, fray, fru, FucTB, Fur1, futsch, fw, fws, Gapdh2, garz, Gcn5, GILT2, Glt, Gmap, Gmd, GNBP1, GNBP2, GNBP3, Golgin97, Gprk2,
Graf, GrlHz, gro, grp, Gs2, GstE13, GstT4, GstZ2, gw, heph, Herp, Hers, Hexo2, Hibch, HmgD, Hnf4, hoe2, Hpf1, HPS1, Hs3st-A, Hsp83, htk, Idh3g, Indy, Ing5,
Ino80, IntS6, Inx7, Ir94h, ITP, jbug, Jheh1, jigr1, jing, Kal1, Kank, kappaTry, Karl, Kdm4B, l(1)G0320, l(2)34Fd, l(3)04053, l(3)neo38, Lamtor3, Larp7, Ldh, lft, lin-52, Lip3, Lip4,
Liprin-gamma, lncRNA:CR31044, lncRNA:CR31840, lncRNA:CR32636, lncRNA:CR32660, lncRNA:CR33218, lncRNA:CR34335, lncRNA:CR42651, lncRNA:CR42657, lncRNA:CR42794, lncRNA:CR43126, lncRNA:CR43256, lncRNA:CR43287, lncRNA:CR43700, lncRNA:CR43716, lncRNA:CR43883, lncRNA:CR43940, lncRNA:CR43963, lncRNA:CR44068, lncRNA:CR44091, lncRNA:CR44096, lncRNA:CR44149, lncRNA:CR44222, lncRNA:CR44365, lncRNA:CR44366,
lncRNA:CR44498, lncRNA:CR44503, lncRNA:CR44589, lncRNA:CR44619, lncRNA:CR44620, lncRNA:CR44635, lncRNA:CR44651, lncRNA:CR44700, lncRNA:CR44709, lncRNA:CR44714, lncRNA:CR44717, lncRNA:CR44723, lncRNA:CR44762, lncRNA:CR44763, lncRNA:CR44867, lncRNA:CR44936, lncRNA:CR45168, lncRNA:CR45234, lncRNA:CR45291, lncRNA:CR45363, lncRNA:CR45399, lncRNA:CR45568, lncRNA:CR45593, lncRNA:CR45627, lncRNA:CR45643,
lncRNA:CR45748, lncRNA:CR45754, lncRNA:CR45906, lncRNA:CR45993, lncRNA:CR46006, lncRNA:CR46075, lncRNA:CR46229, lncRNA:flam, lncRNA:Hsromega, lncRNA:marge, lobo, lola, Lon, Lpin, lqfR, M7BP, Mad, MagR, magu, mal, Mal-A5, Mcad, Mcm2, mdy, Mec2,
MED15, MED30, mesh, MESR4, MFS10, MFS18, mgl, Mgstl, Mhcl, MICAL-like, mir-2491, mir-4981, mlt, Mnat9, Mon1, moody, Mppe, mrj, mRpL1, mRpL24, mRpL3, mRpL41, mRpS18A, mRpS2, mRpS26,
mrt, msi, Msp300, mt:ND5, mt:tRNA:His-GTG, mtd, mtgo, Mtl, mts, mxc, myd, MYPT-75D, N, Naglu, Naus, ND-75, ND-ASHI, nebu, nej, Nepl19, Nepl20, NFAT, Nhe3, ninaG, Nop56,
nord, Nplp1, Ns2, NTPase, Nup35, nxf4, Obp83g, olf413, orb, orb2, Orct, org-1, Osi24, OtopLa, out, ovo, p38a, P5CDh1, Pal1, PAPLA1, par-6, Pax, pch2, Pde8, pdgy,
Pdp, Pdrg1, pds5, Pez, PGRP-LB, ph-p, phr6-4, Phs, Phyhd1, Pi3K21B, Piezo, PIG-F, PIG-G, PIG-Q, pigs, Pino, Pisd, PKD, PNPase, pnut, pod1, PolD1, PolE1, Polr2B, pont,
POSH, Poxm, Ppa, prage, pre-mod(mdg4)-AB, pre-mod(mdg4)-AD, pre-mod(mdg4)-AE, pre-mod(mdg4)-C, pre-mod(mdg4)-E, pre-mod(mdg4)-U, pre-mod(mdg4)-V, pre-mod(mdg4)-W, pre-mod(mdg4)-X, pre-mod(mdg4)-Y, PRL-1, Prx6a, Ptp99A, Ptpmeg2, Ptx1, Pvf1, px, pyd, r2d2, Rab11, Rab39,
Rab5, RabGGTb, Rack1, RagA-B, Ran, RapGAP1, RasGAP1, Rbsn-5, rdgB, rdgC, Rdh1, rdog, Reck, Regnase-1, regucalcin, Reph, Rev1, RhoGAP16F, RhoGDI, RluA-1, row, RPA1, RpL18A, RpL23, RpS10b,
RpS21, RpS28b, Rrp40, Rsbp15, Rtel1, rut, scaRNA:MeU1b-A234, scat, scf, Sclp, SCOT, Sdb, sdk, sds22, Sesn, Setd3, sgg, sgl, Sgs1, Sgs5, shep, shop, sick, Sirt6, siz,
skd, sky, SLC5A11, sm, smg, Smg5, smid, SMSr, Snoo, snoRNA:Me28S-A774a, snoRNA:Me28S-A774b, snoRNA:Psi18S-1347a, snRNA:U1:95Ca, snRNA:U4:39B, snRNA:U7, sotv, Sox14, sp3, sphe, spi, spidey, Spn100A, Spn42Db, Spn42Dc, spri,
Sptr, Sptz, sqh, Sqor, Src64B, Ssl1, St2, St3, stan, stet, stg, sti, Stt3A, stwl, sty, sut3, Svil, sw, swa, Syx1A, Syx4, t-cup, Tak1, Tango2, Tcs5,
Ten-a, Tep3, Tep4, Tet, tgy, THADA, Tim17b1, Timp, Tina-1, tmod, Tob, Tom, TP53INP, Traf4, tral, TRAM, trio, Trmt6, tRNA:Gln-TTG-2-1, tRNA:Glu-CTC-3-1, tRNA:Gly-GCC-1-7, tRNA:Gly-GCC-2-1, tRNA:His-GTG-1-2, tRNA:His-GTG-1-3, tRNA:Leu-CAA-2-2,
tRNA:Pro-AGG-1-3, tRNA:Pro-AGG-1-4, Trp1, Tsp29Fb, Tsp42El, Tsp42Eq, Tsp42Er, tsu, tth, tty, tutl, twz, tyn, U2af50, Ucp4A, Ufsp1, Ugalt, Ugt302C1, Ugt303B2, Ugt37A3, Ugt50B3, unc-5, Unr, Upf1, veil,
ver, vers, Vha16-1, Vps33B, wake, wgn, wit, wtrw, X11Lbeta, yin, Ype, yps, zf30C, zfh2, ZnT63C
